Relations of Homo sapiens WDR1 in MSigDB transcription factor motif sets, through Pathway Commons

WDR1 has its expression controlled by E4F1; ELK1; GABPA; GABPB2; HIF1A; LEF1; PBX1; SRF; TCF3; ZBTB14.